Organism: Homo sapiens
Source: miEAA, HMDD precursor

microRNAs (34):
- hsa-let-7a-1
- hsa-let-7a-2
- hsa-let-7a-3
- hsa-let-7a-5p
- hsa-mir-132
- hsa-mir-133b
- hsa-mir-140
- hsa-mir-144
- hsa-mir-154
- hsa-mir-15a
- hsa-mir-17
- hsa-mir-181a-2
- hsa-mir-188
- hsa-mir-195
- hsa-mir-20a
- hsa-mir-20b
- hsa-mir-21
- hsa-mir-221
- hsa-mir-23b
- hsa-mir-299
- hsa-mir-29c
- hsa-mir-301a
- hsa-mir-301b
- hsa-mir-302c
- hsa-mir-337
- hsa-mir-34a
- hsa-mir-375
- hsa-mir-376a-1
- hsa-mir-376a-2
- hsa-mir-409
- hsa-mir-449a
- hsa-mir-449b
- hsa-mir-495
- hsa-mir-99b

microRNA set: Salivary Gland Neoplasms
